GO term: mRNA alternative polyadenylation
Species: Mus musculus
Database: Gene Ontology annotations
Description: The process of generating multiple mRNA molecules with variable 3'-end length formation from a given pre-mRNA by differential use of cleavage and polyadenylation signals (pA signals).
Identifier: GO:0110104
Parent terms: is a mRNA 3'-end processing
Aspect: biological process
Evidence codes: IBA biological aspect of ancestor; IEA electronic annotation; IMP mutant phenotype; ISO sequence orthology; ISS sequence or structural similarity

Genes annotated directly (5):
- Cpsf6 (cleavage and polyadenylation specific factor 6): involved in, ISS; IBA; IEA; ISO
- Cpsf7 (cleavage and polyadenylation specific factor 7): involved in, ISS; IBA; IEA; ISO
- Nudt21 (nudix hydrolase 21): involved in, ISS; IEA; ISO
- Rbfox2 (RNA binding protein, fox-1 homolog (C. elegans) 2): involved in, ISO; IEA
- Ythdc1 (YTH domain containing 1): acts upstream of or within, IMP (occurs in oocyte) PMID:29799838
